ARHGEF18
Homo sapiens, miEAA, miRTarBase mature

microRNAs (23):
hsa-miR-1-3p, hsa-miR-106b-5p, hsa-miR-1469, hsa-miR-17-5p, hsa-miR-20a-5p, hsa-miR-20b-5p, hsa-miR-221-3p, hsa-miR-24-3p, hsa-miR-3135a, hsa-miR-3202, hsa-miR-4329, hsa-miR-4446-3p, hsa-miR-4632-3p, hsa-miR-4675, hsa-miR-4741, hsa-miR-4747-5p, hsa-miR-4786-5p, hsa-miR-5196-5p, hsa-miR-519d-3p, hsa-miR-6857-3p, hsa-miR-769-5p, hsa-miR-93-5p, hsa-miR-9500
